Set: regulation of aggrephagy
Species: Homo sapiens
Database: Harmonizome dataset GO Biological Process Annotations 2025
Link: http://amigo.geneontology.org/amigo/term/GO:1905335
Set type: biological process
Association: gene-biological process associations from curated gene annotations
Measurement: association by literature curation

Genes (8):
- BAG3 (BAG cochaperone 3)
- CSNK2A2 (casein kinase 2 alpha 2)
- HDAC6 (histone deacetylase 6)
- HSPB8 (heat shock protein family B (small) member 8)
- KAT5 (lysine acetyltransferase 5)
- LYPLA1 (lysophospholipase 1)
- SLC6A4 (solute carrier family 6 member 4)
- ZDHHC19 (zDHHC palmitoyltransferase 19)
